Organism: Homo sapiens
Source: Human Reference Atlas ASCT+B tables
Organ: lung

Gene markers (11):
- C1orf162 (chromosome 1 open reading frame 162)
- CD1C (CD1c molecule)
- CD53 (CD53 molecule)
- CLEC10A (C-type lectin domain containing 10A)
- CLEC7A (C-type lectin domain containing 7A)
- CORO1A (coronin 1A)
- FCER1G (Fc epsilon receptor Ig)
- FCGR2B (Fc gamma receptor IIb)
- HLA-DRB1 (major histocompatibility complex, class II, DR beta 1)
- PTPRC (protein tyrosine phosphatase receptor type C)
- SIRPACD172a

Protein markers (3):
- CD1C (CD1c molecule)
- SIRPA (signal regulatory protein alpha)
- PTPRC (protein tyrosine phosphatase receptor type C)

Cell type: cDC2 CD1c-positive myeloid dendritic cell, lung
Located in: immune system of respiratory tract
